# cob iModulon

Organism: Salmonella enterica Typhimurium LT2
Source: iModulonDB, dataset core
Method: independent component analysis of an RNA expression compendium
Expression variance explained: 0.95%

Member genes:
- cobU (STM2018): cobinamide kinase [Coenzyme transport and metabolism]
- cbiP (STM2019): synthesis of vitamin B12 adenosyl cobalamide precursor [Coenzyme transport and metabolism]
- cbiO (STM2020): synthesis of vitamin B12 adenosyl cobalamide precursor [Nucleotide transport and metabolism]
- cboQ (STM2021): synthesis of vitamin B12 adenosyl cobalamide precursor [Inorganic ion transport and metabolism]
- cbiN (STM2022): synthesis of vitamin B12 adenosyl cobalamide precursor [Inorganic ion transport and metabolism]
- cbiM (STM2023): synthesis of vitamin B12 adenosyl cobalamide precursor [Inorganic ion transport and metabolism]
- cbiL (STM2024): synthesis of vitamin B12 adenosyl cobalamide precursor [Coenzyme transport and metabolism]
- cbiK (STM2025): synthesis of vitamin B12 adenosyl cobalamide precursor [Coenzyme transport and metabolism]
- cbiJ (STM2026): synthesis of vitamin B12 adenosyl cobalamide precursor [Coenzyme transport and metabolism]
- cbiH (STM2027): synthesis of vitamin B12 adenosyl cobalamide precursor [Coenzyme transport and metabolism]
- cbiG (STM2028): synthesis of vitamin B12 adenosyl cobalamide precursor [Coenzyme transport and metabolism]
- cbiF (STM2029): synthesis of vitamin B12 adenosyl cobalamide precursor [Coenzyme transport and metabolism]
- cbiT (STM2030): synthesis of vitamin B12 adenosyl cobalamide precursor [Coenzyme transport and metabolism]
- ccmG (STM3813): heme lyase disulfide oxidoreductase [Energy production and conversion]
- ccmE (STM3815): periplasmic heme-dependent peroxidase [Post-translational modification, protein turnover,and chaperones]

Category: Uncharacterized
